Acetylcholine binding and downstream events
Homo sapiens, Harmonizome dataset Reactome Pathways 2024

Link: https://reactome.org/PathwayBrowser/#/R-HSA-181431
Set type: pathway
Association: protein-pathway associations from curated pathways
Measurement: association by literature curation

Genes (14):
CHRNA1 CHRNA2 CHRNA3 CHRNA4 CHRNA5 CHRNA6 CHRNA7 CHRNA9 CHRNB2 CHRNB3 CHRNB4 CHRND CHRNE CHRNG
